GO term: enzyme regulator activity
Species: Homo sapiens
Database: Gene Ontology annotations
Description: A molecular function regulator that modulates a catalytic activity.
Identifier: GO:0030234
Synonyms: catalytic regulator activity; enzyme modulator
Parent terms: is a molecular function regulator activity
Child terms with annotated genes: enzyme inhibitor activity (455); enzyme activator activity (661); cyclase regulator activity (18); kinase regulator activity (306); phosphatase regulator activity (118); nitric-oxide synthase regulator activity (11); histone deacetylase regulator activity (6); histone acetyltransferase regulator activity (1); ornithine decarboxylase regulator activity (6); cysteine-type endopeptidase regulator activity involved in apoptotic process (30); ligase regulator activity (2); ubiquitin-protein transferase regulator activity (38); GTP cyclohydrolase I regulator activity (1); nucleoside-triphosphatase regulator activity (510); peptidase regulator activity (232); methyltransferase regulator activity (3)
Aspect: molecular function
Further genes annotated only to more specific terms: 1419
Evidence codes: IBA biological aspect of ancestor; IDA direct assay; IEA electronic annotation; IGI genetic interaction; ISS sequence or structural similarity; NAS non-traceable author statement

Genes annotated directly (9):
- ATP6V1H (ATPase H+ transporting V1 subunit H): enables, NAS PMID:9442887
- BRCC3 (BRCA1/BRCA2-containing complex subunit 3): enables, IDA PMID:14636569
- CPN2 (carboxypeptidase N subunit 2): enables, NAS PMID:2378615
- DPM2 (dolichyl-phosphate mannosyltransferase subunit 2, regulatory): enables, IEA; IBA
- MAT2B (methionine adenosyltransferase 2 non-catalytic beta subunit): enables, IDA (has input MAT2A) PMID:10644686; IDA (has input MAT2A) PMID:25075345; IBA
- PPP1R7 (protein phosphatase 1 regulatory subunit 7): enables, NAS PMID:10231361
- RAB3GAP2 (RAB3 GTPase activating non-catalytic protein subunit 2): contributes to, IBA | enables, ISS
- THADA (THADA armadillo repeat containing): enables, IGI with UniProtKB:Q03496 (has input FTSJ1) PMID:25404562; IBA
- WDR6 (WD repeat domain 6): enables, IDA (has input FTSJ1) PMID:32558197

Genes annotated directly: enables, IEA (9):
MTMR9, PSMD1, PSMD2, SLN, RGN, AHCYL1, SEPTIN2, TRIB1, PSMD3

Genes annotated directly: enables, IBA (10):
ACTR5 CALML4 CALML5 CALML6 COX6A1 COX6A2 EFCAB11 PRPSAP1 PRPSAP2 SCG5
